PMC1936363__F1
Homo sapiens, Harmonizome dataset PFOCR Pathway Figure Associations 2024

Epidermal growth factor receptor pathway (Pathway Figure Optical Character Recognition, )

Study: PMC1936363
Link: https://pfocr.wikipathways.org/figures/PMC1936363__F1.html
Set type: pathway
Association: protein-pathway associations extracted from figures in published literature
Measurement: association by literature curation

Genes (7):
- BAD (BCL2 associated agonist of cell death)
- CCND1 (cyclin D1)
- GSK3B (glycogen synthase kinase 3 beta)
- MTOR (mechanistic target of rapamycin kinase)
- PDK1 (pyruvate dehydrogenase kinase 1)
- PDK2 (pyruvate dehydrogenase kinase 2)
- PTEN (phosphatase and tensin homolog)
